Organism: Homo sapiens
Source: Rat Genome Database disease ontology annotations
Evidence codes: EXP inferred from experiment; IAGP association of genotype and phenotype

Genes annotated directly (1):
- TCTN3 (tectonic family member 3): EXP from CTD; IAGP from ClinVar; IAGP from OMIM; 4 more

Disease: orofaciodigital syndrome IV
An orofaciodigital syndrome that is characterized by dysmorphic facies, the development of harmartomas of the tongue, polydactyly and limb dysplasia, has material basis in autosomal recessive inheritance of mutations in the TCTN3 gene.
Identifier: DOID:0060374
Synonyms: Baraitser-Burn syndrome; Mohr-Majewski Syndrome; OFD4; OFDS IV; OFD Syndrome, Baraitser-Burn Type; OFD syndrome with tibial defects
Parent terms: is a autosomal recessive disease; is a orofaciodigital syndrome
